Organism: Homo sapiens
Source: miEAA, miRPathDB KEGG mature

microRNAs (7):
hsa-miR-4772-5p, hsa-miR-3680-5p, hsa-miR-4790-3p, hsa-miR-653-5p, hsa-miR-7151-5p, hsa-miR-885-5p, hsa-miR-606

microRNA set: Alanine aspartate and glutamate metabolism
